Organism: Homo sapiens
Source: DisGeNET, all sources
Class: Neoplastic Process

Score below 0.1, mostly text-mined (12):
- TP53 (tumor protein p53)
- BTK (Bruton tyrosine kinase)
- BCL2 (BCL2 apoptosis regulator)
- MS4A1 (membrane spanning 4-domains A1)
- IKZF2 (IKAROS family zinc finger 2)
- KRT20 (keratin 20)
- CD19 (CD19 molecule)
- FCGR3A (Fc gamma receptor IIIa)
- NDUFAB1 (NADH:ubiquinone oxidoreductase subunit AB1)
- PIK3CD (phosphatidylinositol-4,5-bisphosphate 3-kinase catalytic subunit delta)
- CIT (citron rho-interacting serine/threonine kinase)
- CPAT1 (cerebral palsy, ataxic 1)

Disease: Recurrent Chronic Lymphoid Leukemia
UMLS: C0854802
